microRNA set: FAM216A
Species: Homo sapiens
Database: miEAA, NPInter mature

microRNAs (32):
hsa-miR-129-5p, hsa-miR-3666, hsa-miR-125a-3p, hsa-miR-130a-3p, hsa-miR-96-5p, hsa-miR-23b-3p, hsa-miR-23c, hsa-miR-19b-1-5p, hsa-miR-744-3p, hsa-miR-551a, hsa-miR-454-3p, hsa-miR-301b-3p, hsa-miR-1271-5p, hsa-miR-127-5p, hsa-miR-182-3p, hsa-miR-130b-3p, hsa-miR-301a-3p, hsa-miR-155-3p, hsa-miR-96-3p, hsa-miR-145-3p, hsa-miR-4306, hsa-miR-5195-3p, hsa-miR-665, hsa-miR-4644, hsa-miR-23a-3p,
hsa-miR-1197, hsa-miR-551b-5p, hsa-miR-877-3p, hsa-miR-185-3p, hsa-miR-506-3p, hsa-miR-149-3p, hsa-miR-4295
